PCOLCE2 (Homo sapiens): relations recorded in curated interaction databases

PCOLCE2 interacts with ALPG (IntAct/BioGRID) [PMID 28514442]; CCL3 (BioGRID) [PMID 33961781]; CCL3L1 (BioGRID) [PMID 33961781]; CCL3L3 (BioGRID) [PMID 33961781]; DKK3 (IntAct/BioGRID) [PMID 28514442]; GSDMA (BioGRID) [PMID 33961781]; HPN (BioGRID) [PMID 33961781]; KLK7 (BioGRID) [PMID 33961781]; OLFM1 (IntAct/BioGRID) [PMID 26186194, 28514442, 33961781]; OS9 (BioGRID) [PMID 33961781]; PDGFRA (BioGRID) [PMID 33961781]; PSG1 (IntAct/BioGRID) [PMID 28514442]; SCGB2A2 (IntAct/BioGRID) [PMID 28514442, 33961781]; SERPINA12 (BioGRID) [PMID 33961781]; SLC25A51 (BioGRID) [PMID 33961781]; ST14 (BioGRID) [PMID 33961781]; STRIP1 (BioGRID) [PMID 33961781]; STRN (BioGRID) [PMID 26186194]; STRN3 (BioGRID) [PMID 26186194]; STRN4 (BioGRID) [PMID 26186194]; SUSD4 (IntAct/BioGRID) [PMID 26186194, 28514442]; TGOLN2 (BioGRID) [PMID 35696571]; TMPRSS13 (BioGRID) [PMID 33961781]; TRADD (IntAct/BioGRID) [PMID 30561431]; VNN1 (BioGRID) [PMID 33961781].
PCOLCE2 interacts with ZWINT (IntAct/BioGRID) [PMID 26186194, 28514442, 33961781].